positive regulation of oxidoreductase activity
Homo sapiens, miEAA, miRPathDB GO Biological process mature

microRNAs (12):
hsa-miR-138-5p, hsa-miR-143-3p, hsa-miR-96-5p, hsa-miR-126-3p, hsa-miR-125a-5p, hsa-miR-422a, hsa-miR-935, hsa-miR-199a-5p, hsa-miR-490-5p, hsa-miR-494-3p, hsa-miR-625-3p, hsa-miR-27a-3p
